GO term: bilirubin transmembrane transporter activity
Species: Rattus norvegicus
Database: Gene Ontology annotations
Description: Enables the transfer of bilirubin from one side of a membrane to the other. Bilirubin is a linear tetrapyrrole produced in the reticuloendothelial system from biliverdin and transported to the liver as a complex with serum albumin. In the liver, bilirubin is converted to bilirubin bisglucuronide, which is excreted in the bile.
Identifier: GO:0015127
Parent terms: is a dicarboxylic acid transmembrane transporter activity
Aspect: molecular function
Evidence codes: IMP mutant phenotype; ISO sequence orthology

Genes annotated directly (1):
- Abcc2 (ATP binding cassette subfamily C member 2): enables, IMP PMID:10421658; ISO
